# basement membrane

Organism: Xenopus tropicalis
Source: Gene Ontology annotations
Aspect: cellular component
Evidence codes: IBA biological aspect of ancestor; IEA electronic annotation; ISS sequence or structural similarity

A collagen-containing extracellular matrix consisting of a thin layer of dense material found in various animal tissues interposed between the cells and the adjacent connective tissue. It consists of the basal lamina plus an associated layer of reticulin fibers.

Genes annotated directly (1):
- loxl2 (lysyl oxidase like 2): located in, ISS; IEA

Genes annotated directly: located in, IEA (24):
anxa1, anxa1.2, vwa1, lamb3, anxa1.3, hspg2, sparc, XB5969698, lamb2, col4a2, col4a1, lamc1, LOC100490088, lamb1, lamb4, col28a1, col4a6, papln, col4a5, nid2, nid1, anxa2, col18a1, frem1

Genes annotated directly: located in, IEA | is active in, IBA (7):
- lama2 (laminin subunit alpha 2)
- lama4 (laminin subunit alpha 4)
- lama1 (laminin subunit alpha 1)
- lamc2 (laminin subunit gamma 2)
- lama5 (laminin subunit alpha 5)
- agrn (agrin)
- lama3 (laminin subunit alpha 3)

Genes annotated directly: is active in, IBA (14):
col9a3, ccdc80, LOC100497103, col24a1, dag1, ntn1, smoc1, col15a1, sftpa1, vwa2, qars1, col22a1, col16a1, egflam

Further genes annotated to more specific terms (4):
- col7a1 (collagen type VII alpha 1 chain)
- LOC100494394 (netrin-4)
- ntn4 (netrin 4)
- otol1 (otolin 1)

Identifier: GO:0005604
Parent terms: is a extracellular matrix
Child terms with annotated genes: solid phase of basement membrane (14)
